Gene group: Cdk-activating kinase complex (CAK)
Species: Drosophila melanogaster
Database: FlyBase gene groups
Identifier: FBgg0000356
Parent terms: subgroup of Transcription factor ii h holoenzyme (TFIIH)

Members (3):
- Cdk7 (Cyclin-dependent kinase 7)
- CycH (Cyclin H)
- Mat1 (Menage a trois 1)
